Gene set: PMC10103953-media-5.xlsx-down-gene
Species: Homo sapiens
Database: Enrichr library Rummagene signatures
Study: PMC10103953
Set type: gene sets mined from supplementary tables of open-access papers
Resource: https://rummagene.com/

Labelled down (116):
AHSA1, ARL3, ARL6IP1, ARPC5, ATP5MC3, B4GALT1, BIRC5, BNIP3, C8orf44-SGK3, CA12, CA8, CALM2, CALM3, CCNB2, CCT3, CCT5, CDV3, CENPE, CITED2, DEGS2, DNAJA1, DYNLL1, ECT2, EIF4A3, ENO1,
ERH, FKBP4, FKBP5, FMN1, GABARAPL2, GATA3, GNG11, GOLM1, GREB1, H2AZ1, H2AZ2, H3-3A, H3-5, HNRNPA2B1, HNRNPH3, HNRNPM, HSP90AA1, HSP90AA4P, IGFBP4, IGFBP5, IL6ST, JPT1, KNSTRN, KRT15, KRT19,
LDHA, MAGED2, MARCKSL1, MICOS10, MRFAP1, MRFAP1L1, MRPL13, MRPL22, MT-ATP6, MT-CO3, MT-CYB, MT-ND2, MYBL1, NDFIP1, NDUFA8, NDUFB8, NDUFC2, NDUFC2-KCTD14, NMU, OLFM1, PCLO, PDCD4, PFKFB3, PGR, PMVK,
PPM1K, PRDX4, PRLR, PSENEN, PSMA2, PTTG1, PTTG2, PTTG3P, RBBP7, REEP5, RPS10, RUNX1, SDF2, SDSL, SERPINA6, SFPQ, SGK3, SLC40A1, SLTM, SNRPB, SPA17, SRP9, SRSF7, STC2, STMN1,
TFRC, THBS1, TIMMDC1, TMBIM4, TPBG, TRAPPC4, TRPS1, TSFM, TTC14, TUBA1A, TUBB4B, UBB, UBE2S, VDAC3, XBP1, ZWINT
